Organism: Sus scrofa
Source: Gene Ontology annotations
Aspect: biological process
Evidence codes: IBA biological aspect of ancestor; IEA electronic annotation

Genes annotated directly (1):
- DOT1L (DOT1 like histone lysine methyltransferase): involved in, IBA

Genes annotated directly: involved in, IEA (5):
- RIF1 (replication timing regulatory factor 1)
- SIRT6 (sirtuin 6)
- HAT1 (histone acetyltransferase 1)
- DAXX (death domain associated protein)
- ATRX (ATRX chromatin remodeler)

GO term: subtelomeric heterochromatin formation
The compaction of chromatin into heterochromatin at the subtelomeric region.
Identifier: GO:0031509
Synonyms: chromatin silencing at telomere; heterochromatic silencing at telomere; subtelomeric heterochromatin assembly; subtelomeric silencing; telomere chromatin silencing; Telomere Position Effect
Parent terms: is a constitutive heterochromatin formation
